negative regulation of calcium ion export across plasma membrane
Mus musculus, Gene Ontology annotations

Any process that stops, prevents or reduces the frequency, rate or extent of calcium ion export across the plasma membrane.

Identifier: GO:1905913
Synonyms: down regulation of calcium ion efflux from cell; down regulation of calcium ion export from cell; down-regulation of calcium ion efflux from cell; down-regulation of calcium ion export from cell; downregulation of calcium ion efflux from cell; downregulation of calcium ion export from cell
Parent terms: is a negative regulation of calcium ion transmembrane transport; is a regulation of calcium ion export across plasma membrane
Regulates: negatively regulates calcium ion export across plasma membrane
Aspect: biological process
Evidence codes: IDA direct assay; IEA electronic annotation; ISO sequence orthology

Genes annotated directly (2):
- Calm2 (calmodulin 2): involved in, IDA (occurs in brain; causally upstream of regulation of calcium-mediated signaling) PMID:33199372
- Ywhae (tyrosine 3-monooxygenase/tryptophan 5-monooxygenase activation protein, epsilon polypeptide): involved in, IEA; ISO
